PMC9675452-jciinsight-7-162101-s237.xlsx-DEGs-Rh Zhu Hipp Term-v-Pre Up
Homo sapiens, Enrichr library Rummagene signatures

Study: PMC9675452
Set type: gene sets mined from supplementary tables of open-access papers
Resource: https://rummagene.com/

Labelled up (557):
ABCA2, ABHD12, ABTB1, ACSBG1, ACTN1, ADAM11, ADAMTS4, ADCYAP1, ADGRA2, ADGRB2, AGAP2, AGAP3, AGT, AHCYL1, AIFM3, AK5, ALDH1A1, ALDH1L1, ALDOC, ALOX15, ANGPT2, ANGPTL2, ANKRD33B, ANXA11, ANXA6,
AP2A1, APLN, APOD, APOE, AQP3, ARFRP1, ARHGAP44, ARHGEF25, ASPHD1, ATG13, ATP1A2, ATP1A3, ATP1B2, ATP2B3, ATP5F1D, ATP6V0E2, ATP6V1B2, BAIAP2, BAIAP3, BAP1, BBLN, BCAS1, BCL2L2, BCL6, BHLHE41,
BIN1, BSCL2, BSN, BTBD3, C1QL3, C1QTNF1, C2CD2L, CA10, CA11, CABLES1, CABP7, CACNA1I, CACNG3, CACNG8, CALM3, CAMK2A, CAMK2B, CAMK2N1, CAMTA2, CARNS1, CARTPT, CASKIN2, CBX4, CBX6, CCN2,
CD81, CDK16, CDK18, CEBPB, CEND1, CEP170B, CHDH, CHGB, CHN1, CHRM1, CHRNB2, CIB2, CLDN11, CLMN, CLPTM1, CLTB, CLU, CLUH, CMTM5, CNNM1, CNP, CNTN2, CNTNAP1, COL1A1, COL1A2,
COL3A1, COL5A3, COL6A1, COL9A2, COL9A3, COQ8A, CORO6, COX5B, CPE, CPLX1, CPLX2, CPM, CPNE6, CRYAB, CSRP1, CST3, CTSB, CTXN3, CXCL12, CYC1, CYP27A1, CYP46A1, DAAM2, DAGLA, DAPK3,
DBP, DCXR, DDIT4, DDN, DGKG, DGKQ, DGKZ, DIO3, DLG4, DLGAP3, DMTN, DNAL4, DNM1, DOC2A, DPP6, DUSP3, DUSP7, DVL1, DVL1P1, ECE1, EEIG1, EFEMP1, EFR3A, EGR1, EGR4,
EHD2, EHD3, EML2, ENHO, ENPP2, EPAS1, ERF, ERMN, ETNPPL, EXTL1, FA2H, FAAH, FAIM2, FAM107A, FAM131A, FAM163B, FBXL16, FGFR1, FGFR3, FHL2, FIBCD1, FKBP2, FKBP8, FMNL1, FOXO4,
FURIN, GABARAPL1, GABARAPL3, GABRA1, GABRA5, GABRD, GAD2, GAL3ST1, GALNT17, GALNT9, GAPDH, GFAP, GFOD1, GJB1, GJC2, GLUL, GNG7, GOT1, GPD1, GPR101, GPR155, GPR158, GPR162, GPR37L1, GPRC5B,
GRIN1, GRIN2A, GRK2, GSN, GUK1, HAPLN2, HBB, HBD, HDAC11, HEPACAM, HLF, HPCA, HPCAL4, HRH3, HSPA2, HSPB6, HSPB8, HTRA1, ICAM5, IDH3G, IDS, IGFBP3, IGFBP7, IL34, INPP5J,
INSYN1, IQSEC2, IRAG1, ITGB4, ITIH5, ITM2C, ITPR1, JADE2, JPH3, JUNB, KANK1, KCNA1, KCNA2, KCNAB2, KCNF1, KCNG2, KCNH1, KCNH3, KCNIP2, KCNIP3, KCNJ10, KCNJ11, KCNJ4, KCNJ9, KCNN1,
KCNT1, KCTD17, KLF16, KLK6, LGI3, LGI4, LMTK1, LRRC8A, LZTS1, MAG, MAL, MAP1A, MAP2K1, MAP3K10, MAP7, MAPK8IP1, MAPK8IP2, MAST3, MATN2, MBD3, MBP, MCHR1, MED29, MEF2D, MGLL,
MICAL2, MIGA2, MINK1, MMP17, MOBP, MPV17L2, MT1X, MT2A, MT3, MTCH1, MYH14, MYH9, MYRF, MZT2A, MZT2B, NACC2, NAPB, NAT14, NCDN, NCKIPSD, NCOR2, NCS1, NDRG2, NDRG4, NDUFV1,
NECAB2, NEFH, NETO1, NEURL1, NFASC, NGB, NHERF1, NIPAL3, NISCH, NKPD1, NKX6-2, NOS1AP, NPTX1, NPTX2, NPTXR, NPY2R, NR1D1, NRGN, NRN1, NSMF, NTNG2, NTRK2, NTSR2, OAF, OGDHL,
OLFML2A, OMG, OPALIN, OPLAH, OTUB1, PACSIN1, PADI2, PAM, PAMR1, PANX2, PAPLN, PAQR6, PAQR8, PC, PCDH8, PCDHGC5, PCP4, PCP4L1, PCSK1, PDE1B, PDE2A, PDE4A, PDGFRB, PDK2, PDK3,
PDYN, PELI3, PER1, PFKP, PGBD5, PHYHIP, PIK3IP1, PIN1, PIP5K1B, PIP5K1C, PKM, PLAAT3, PLD3, PLEC, PLEKHB1, PLEKHG3, PLLP, PLP1, PLPPR2, PLXNB3, PNMA8B, PPFIA4, PPP1R14A, PPP1R1B, PPP1R3F,
PPP1R9B, PPP6R1, PRDX5, PRELP, PRKCG, PRNP, PRR18, PSD, PTGDS, PTGES2, PTK2B, PTPA, PTPRN2, PYGM, QSOX1, RAB11FIP5, RAB26, RAB3A, RAMP1, RAP1GAP, RAP1GAP2, RAPGEF4, RAPGEF5, RARRES2, RASAL1,
RASL10B, RASL12, RASSF5, RBFOX3, RGCC, RGS14, RGS4, RHBDL3, RHOB, RIN1, RNF112, ROGDI, RTKN, RTN3, RTN4RL1, RUNDC3A, S100A1, S1PR1, SCAMP5, SCG2, SCN1B, SCN2B, SDC4, SDS, SELENOM,
SELENOP, SELPLG, SEMA3B, SEMA6B, SEPTIN4, SEPTIN8, SERPINE2, SERPINF1, SGSM2, SH3GL2, SHANK1, SHANK3, SHH, SIRT2, SLC12A5, SLC17A7, SLC22A17, SLC24A2, SLC25A11, SLC25A18, SLC25A22, SLC25A23, SLC25A45, SLC30A3, SLC48A1,
SLC4A4, SLC60A1, SLC6A1, SLC6A17, SLC7A8, SLC8A2, SLC9A5, SLIT1, SMIM45, SMOX, SNAP25, SNCB, SNCG, SNPH, SNTA1, SNX8, SOX10, SOX8, SPARC, SPARCL1, SPNS2, SPOCK2, SPRYD3, SPTBN4, SREBF1,
SSTR3, ST6GALNAC6, STIM1, STX1A, STX1B, SULT4A1, SUSD4, SV2B, SYN1, SYN2, SYNPO, SYP, SYT12, SYT17, TAMALIN, TANC1, TBKBP1, TCEA2, TEF, TESC, TF, THY1, TIAM1, TIMM13, TIMP3,
TMEM125, TMEM130, TMEM132C, TMEM151A, TMEM151B, TMEM184B, TMEM222, TMEM59L, TMEM8B, TMTC1, TNIP1, TNK2, TNNT2, TNR, TNS1, TNS3, TOLLIP, TOM1L2, TOMM34, TP53INP2, TPCN1, TPI1, TRMT61A, TSPAN15, TSPYL2,
TTC7B, TTYH2, TUBA4A, TXNIP, TXNRD2, UBALD1, UGT8, UNC5A, UNC5B, USP2, VAMP1, VAMP2, VEGFA, VGLL3, VSNL1, VSTM2L, VWF, VXN, WASL, WBP2, WFIKKN2, WFS1, WIF1, WIPF3, YJEFN3,
YPEL4, ZBTB7A, ZBTB7B, ZDHHC22, ZER1, ZNF385A, ZNF488
